Compound: 3,3'-(1,2,4,5-tetrazine-3,6-diyl)diphenol
Species: Homo sapiens
Database: DSigDB
Evidence: PubChem bioassay activity

Targets (2):
- NR0B1 (nuclear receptor subfamily 0 group B member 1)
- TNFRSF10B (TNF receptor superfamily member 10b)
